# response to nicotine

Organism: Homo sapiens
Source: Harmonizome dataset GO Biological Process Annotations 2015
Set type: biological process

Any process that results in a change in state or activity of a cell or an organism (in terms of movement, secretion, enzyme production, gene expression, etc.) as a result of a nicotine stimulus. (Gene Ontology, GO_0035094)

Genes (32):
- KCNK1 (potassium two pore domain channel subfamily K member 1)
- RELA (RELA proto-oncogene, NF-kB subunit)
- NFKB1 (nuclear factor kappa B subunit 1)
- CHRNB2 (cholinergic receptor nicotinic beta 2 subunit)
- GPX1 (glutathione peroxidase 1)
- EDN1 (endothelin 1)
- IGF2 (insulin like growth factor 2)
- BAD (BCL2 associated agonist of cell death)
- HOMER1 (homer scaffold protein 1)
- TNF (tumor necrosis factor)
- HMOX1 (heme oxygenase 1)
- BCL2 (BCL2 apoptosis regulator)
- KCNJ11 (potassium inwardly rectifying channel subfamily J member 11)
- TH (tyrosine hydroxylase)
- AVP (arginine vasopressin)
- ABAT (4-aminobutyrate aminotransferase)
- GNAT3 (G protein subunit alpha transducin 3)
- MSX1 (msh homeobox 1)
- NKX6-1 (NK6 homeobox 1)
- DRD2 (dopamine receptor D2)
- VCAM1 (vascular cell adhesion molecule 1)
- ATP1A2 (ATPase Na+/K+ transporting subunit alpha 2)
- NTRK1 (neurotrophic receptor tyrosine kinase 1)
- PDX1 (pancreatic and duodenal homeobox 1)
- CHRNA4 (cholinergic receptor nicotinic alpha 4 subunit)
- SLC6A3 (solute carrier family 6 member 3)
- NGF (nerve growth factor)
- SLC7A11 (solute carrier family 7 member 11)
- STAR (steroidogenic acute regulatory protein)
- IL13 (interleukin 13)
- CNR1 (cannabinoid receptor 1)
- TACR1 (tachykinin receptor 1)

Link: http://amigo.geneontology.org/amigo/term/GO:0035094
